# actin filament depolymerization

Organism: Saccharomyces cerevisiae S288C
Source: Gene Ontology annotations
Aspect: biological process
Evidence codes: IBA biological aspect of ancestor; IDA direct assay; IEA electronic annotation; IGI genetic interaction; IPI physical interaction

Disassembly of actin filaments by the removal of actin monomers from a filament.

Genes annotated directly (4):
- AIP1 (Aip1p): involved in, IGI with COF1 PMID:10366597; IPI with COF1 PMID:10366597; IBA
- COF1 (cofilin): involved in, IDA PMID:16569665; IDA PMID:8421056; IDA PMID:8440472; IEA; 1 more
- SRV2 (adenylate cyclase-binding protein): involved in, IDA PMID:26458246
- TWF1 (twinfilin TWF1): involved in, IDA PMID:16569665; IDA PMID:26458246; IBA

Identifier: GO:0030042
Synonyms: actin depolymerization
Parent terms: is a actin polymerization or depolymerization; is a protein depolymerization
